# PMC9338292-41467 2022 32098 MOESM13 ESM.xlsx-FigS5i-Nascent 1Hr Down

Organism: Homo sapiens
Source: Enrichr library Rummagene signatures
Set type: gene sets mined from supplementary tables of open-access papers
Resource: https://rummagene.com/

Labelled down (46):
ABCB6, ANO7, ATAD5, ATOSA, B4GAT1, BCDIN3D, BRSK1, CCDC125, CD101, CHRNA10, DIDO1, DRC4, E2F8, ENC1, ENKD1, GPATCH11, GPM6B, GPR160, HOXA4, HOXA7, HOXC13, ID3, IER5L, INTU, IRF2BPL,
ITPRIPL1, KLF10, KLHL17, LRRC34, LRRC39, MAMDC4, S1PR5, SLC23A3, SLC26A6, SLC36A1, TAS1R3, TMEM79, YPEL4, ZC2HC1A, ZFAND4, ZFP37, ZKSCAN1, ZNF250, ZNF585A, ZNF585B, ZNF878

Study: PMC9338292
